HP_RECURRENT_MALADAPTIVE_BEHAVIOR
Homo sapiens, MSigDB 2026.2.Hs, Human Phenotype Ontology

Recurrent maladaptive behavior. A repeating behavior that is either immediately unproductive or has negative long-term consequences. This includes harmful coping mechanisms such as addictive behavior and failure to control impulses and compulsions. []

Exact source: HP:5200241

Members (1056):
AARS1, AASS, ABCA12, ABCA2, ABCA7, ABCC8, ABCD1, ACAT1, ACBD6, ACTL6B, ACY1, ADA2, ADAT3, ADCY3, ADCY5, ADGRL1, ADGRV1, ADH1B, ADH1C, ADH5, ADNP, ADSL, AFF2, AFF3, AFG2A,
AGO1, AGO2, AGPAT2, AHDC1, AIP, AIPL1, ALAD, ALDH4A1, ALDH5A1, ALG13, ALG14, ALKBH8, ALMS1, AMOTL1, ANAPC1, ANK3, ANKRD11, ANKRD17, AP1G1, AP1S2, AP2M1, AP3B2, AP4B1, AP4E1, AP4M1,
AP4S1, APC2, APOE, APP, AQP2, AQP4, ARG1, ARID1A, ARID1B, ARID2, ARNT2, ARPC4, ARVCF, ARX, ASCC3, ASH1L, ASL, ASPM, ASPNAT, ASXL3, ATG7, ATM, ATP10A, ATP13A2, ATP1A1,
ATP1A2, ATP1A3, ATP5F1B, ATP6V0A1, ATP6V1A, ATP7B, ATP9A, ATR, ATRX, ATXN10, ATXN7L3, AUH, AUTS2, AVP, AVPR2, BAIAP2, BAP1, BAZ1B, BBS2, BBS9, BCAP31, BCKDK, BCL11A, BCOR, BCORL1,
BCR, BICRA, BMPR1A, BPTF, BRAF, BRCA2, BRD4, BRF1, BSCL2, BSND, BUD23, C12orf57, C19orf12, CABP4, CACHD1, CACNA1A, CACNA1B, CACNA1C, CACNA1D, CACNA1E, CACNA1H, CACNA2D1, CACNB4, CAMK2B, CAMK2G,
CAMTA1, CAPRIN1, CARS1, CASK, CASP2, CASR, CASZ1, CBS, CC2D1A, CCBE1, CCNK, CCT3, CD4, CDC42BPB, CDC73, CDH11, CDH2, CDK10, CDK13, CDK19, CDK8, CDKL5, CDKN1C, CDON, CELF2,
CEP104, CEP152, CEP290, CEP85L, CERT1, CHAMP1, CHCHD10, CHD1, CHD2, CHD3, CHD5, CHD7, CHD8, CHEK2, CHKA, CHMP2B, CHRNA2, CHRNA4, CHRNA7, CHRNB2, CIC, CILK1, CISD2, CLCN2, CLCN3,
CLCN4, CLCNKB, CLDN10, CLDN16, CLIP2, CLTC, CLTCL1, CNKSR2, CNTNAP2, COASY, COG3, COMT, COQ5, CORO1A, CPA6, CPLX1, CRB1, CRBN, CREBBP, CRELD1, CRH, CRIPTO, CRKL, CRX, CSF1R,
CSGALNACT1, CSNK2A1, CST3, CTBP1, CTCF, CTNNB1, CTNS, CTSH, CUL3, CUL4B, CUX2, CYFIP2, CYP11B1, CYP11B2, CYP27A1, DALRD3, DCDC2, DCHS1, DCTN1, DDB1, DDC, DDX3X, DDX59, DDX6, DEAF1,
DENND5A, DEPDC5, DGCR2, DGCR6, DGCR8, DHCR7, DHDDS, DHPS, DHTKD1, DHX30, DISP1, DLG3, DLL1, DMPK, DMXL2, DNAJC12, DNAJC13, DNAJC19, DNAJC21, DNAJC30, DNAJC6, DNM1, DNM1L, DNMT1, DNMT3A,
DOCK7, DPAGT1, DPF2, DPH1, DPH2, DPP6, DPYD, DPYS, DPYSL5, DRD2, DRD4, DRD5, DTNA, DYM, DYNC1I2, DYRK1A, DZIP1L, EBF3, EBP, ECM1, EEF1A2, EFHC1, EHMT1, EIF2AK1, EIF2S3,
EIF4A2, EIF4G1, EIF4H, ELFN1, ELN, ELP2, EMC10, ENTPD1, EP300, EPCAM, ESS2, EXT2, EXTL3, EZH2, FAM177A1, FANCD2, FANCL, FASTKD5, FAT4, FBXL3, FBXO11, FBXO28, FBXW11, FDXR, FEM1B,
FERRY3, FGD1, FGF12, FGF13, FGF14, FGF8, FGFR1, FGFR3, FGFRL1, FIG4, FIP1L1, FKBP6, FLCN, FLG, FLI1, FLVCR1, FMO3, FMR1, FOXG1, FOXH1, FOXP1, FOXP2, FRMPD4, FRYL, FTL,
FTSJ1, FUS, FUZ, FZR1, GABBR1, GABBR2, GABRA1, GABRA2, GABRA5, GABRB2, GABRB3, GABRD, GABRG2, GALC, GALT, GAMT, GAS1, GATA4, GATAD2B, GBA1, GCH1, GCSH, GDAP2, GDF6, GIGYF2,
GJA5, GJA8, GJB2, GLDC, GLI2, GLI3, GLRA2, GLS, GLUD1, GLYCTK, GM2A, GNAI1, GNAO1, GNAQ, GNAS, GNB1, GNB2, GNB5, GNE, GNS, GON4L, GP1BB, GPR101, GRB10, GRIA1,
GRIA2, GRIA3, GRIK2, GRIN1, GRIN2A, GRIN2D, GRM7, GRN, GTF2I, GTF2IRD1, GTF2IRD2, GTF3C3, GUCY2D, H3-3A, H4C5, HAL, HCN1, HCRT, HDAC4, HDAC8, HDC, HECTD4, HECW2, HEPACAM, HEPHL1,
HERC2, HESX1, HGSNAT, HIRA, HIVEP2, HLA-DQB1, HLA-DRB1, HMGA2, HNF1A, HNF1B, HNRNPC, HNRNPH2, HNRNPK, HNRNPR, HOXA2, HPD, HPRT1, HPSE2, HSD11B2, HSD17B10, HSPG2, HTR2A, HTRA1, HTRA2, HTT,
HUWE1, IFNG, IFT140, IFT74, IGF1, IGF2, IKZF2, IL1RAPL1, IL6, IMPA1, IMPDH1, IMPDH2, INPP4A, INPP5E, INSR, IQCB1, IQSEC1, IQSEC2, IRF2BP2, IRF4, ITPR1, IVD, JARID2, JKAMP, JMJD1C,
JRK, KANSL1, KARS1, KAT5, KAT6A, KAT8, KCNA1, KCNA2, KCNA4, KCNAB2, KCNB1, KCNC2, KCNH5, KCNJ1, KCNJ10, KCNJ11, KCNJ13, KCNJ5, KCNK3, KCNK9, KCNN2, KCNQ3, KCNT1, KCTD17, KDM2B,
KDM3B, KDM4B, KDM5B, KDM5C, KDM6B, KICS2, KIF11, KIF14, KIF15, KIF5C, KL, KLHL20, KMT2A, KMT2B, KMT2C, KMT2E, KMT5B, KNL1, KPNA3, KPTN, KRAS, KYNU, LAMP2, LARP7, LCA5,
LEMD3, LEP, LEPR, LETM1, LGI1, LGI3, LHCGR, LIMK1, LINGO1, LINS1, LMAN2L, LMNB1, LNPK, LRAT, LRIG2, LRRC7, LRRK2, LSM7, LUZP1, LZTFL1, MAB21L1, MACF1, MADD, MAGEL2, MAN1B1,
MAN2B2, MANBA, MAOA, MAP1B, MAP2K1, MAP2K2, MAPK1, MAPK10, MAPT, MARK2, MAU2, MBD5, MC4R, MCTP2, MDGA2, MECP2, MED12, MED12L, MED13, MED13L, MED16, MED25, MEF2C, MEIS2, MEN1,
METTL27, MGAT2, MICAL1, MICU1, MID2, MKRN3, MLH1, MLXIPL, MMADHC, MMP23B, MN1, MOCS3, MOG, MRPL39, MSH2, MSH6, MSL2, MT-TL2, MTOR, MUTYH, MYT1L, NAA10, NAA15, NAA20, NAA60,
NAA80, NABP1, NACC1, NAGLU, NAGS, NAPB, NARS1, NAV3, NAXD, NBEA, NBN, NCF1, NDC1, NDE1, NDN, NDP, NDST1, NECAP1, NEK8, NEUROD2, NEUROG1, NEXMIF, NF1, NFASC, NFIA,
NFIB, NFIX, NIPA1, NIPA2, NIPBL, NKAP, NKX2-1, NLGN1, NLGN3, NLGN4X, NLRP3, NMNAT1, NODAL, NONO, NOP56, NOTCH3, NOVA2, NPAP1, NPAT, NPC2, NPHP1, NPHP3, NPHP4, NPM1, NR2F1,
NR4A2, NRCAM, NSD1, NSD2, NSDHL, NSUN6, NTNG1, NTNG2, NTRK1, NTRK2, NUMA1, NUS1, OCA2, OCRL, ODC1, OFD1, OPHN1, OTC, OTX2, P2RY11, PACS1, PACS2, PAH, PAK3, PAN2,
PANK2, PARK7, PARS2, PAX4, PCDH19, PCGF2, PCNT, PCSK1, PCYT1A, PDCD6IP, PDE2A, PDE4D, PDGFB, PDGFRB, PDPN, PDSS1, PDZD8, PGAP1, PGAP3, PGM2L1, PHF21A, PHIP, PIDD1, PIEZO2, PIGF,
PIGH, PIGL, PIGP, PIGQ, PIGS, PIGY, PIK3CA, PINK1, PITRM1, PKHD1, PLA2G6, PLAG1, PLCH1, PML, PMS1, PMS2, PNKP, PNP, PODXL, POGZ, POLA1, POLD1, POLE, POMC, POU4F1,
PPFIA3, PPM1D, PPP1R12A, PPP1R21, PPP2CA, PPP2R1A, PPP2R5C, PPP2R5D, PPP3CA, PRDM16, PREPL, PRKAR1A, PRKAR1B, PRKCG, PRKCZ, PRKD1, PRKN, PRNP, PRODH, PROKR2, PRPH2, PRR12, PRRT2, PSEN1, PSEN2,
PSMB1, PSMD12, PTBP1, PTCH1, PTCHD1, PTEN, PTPA, PTRHD1, PUF60, PUM1, PUS3, PUS7, PWAR1, PWRN1, PYCR2, RAB11B, RAB32, RAB39B, RAC1, RAD21, RAI1, RAP1GDS1, RARA, RBBP8, RBL2,
RD3, RDH12, REL, RELN, RERE, RFC2, RFX7, RHOBTB2, RIC1, RLIM, RNU2-2, RNU4-2, RNU5B-1, RNU7-1, RORB, RPE65, RPGRIP1, RPL10, RPL17, RPS20, RPS6KA3, RPS6KC1, RREB1, RSRC1, RTTN,
RUSC2, SARS1, SASS6, SATB1, SATB2, SCAF4, SCAPER, SCN1A, SCN1B, SCN2A, SCN3A, SCN4A, SCN8A, SCN9A, SEC24C, SEMA3E, SEMA4A, SETBP1, SETD1A, SETD2, SETD5, SGCE, SGSH, SGSM3, SH2B1,
SH3KBP1, SHANK3, SHH, SHMT2, SHOC2, SHQ1, SHROOM4, SIK1, SIM1, SIN3A, SIN3B, SIX3, SKI, SLC12A3, SLC13A1, SLC13A5, SLC1A1, SLC1A2, SLC1A3, SLC1A4, SLC25A13, SLC25A22, SLC25A36, SLC2A1, SLC2A3,
SLC32A1, SLC35C1, SLC38A3, SLC3A1, SLC41A1, SLC45A1, SLC4A10, SLC52A2, SLC5A2, SLC6A1, SLC6A11, SLC6A17, SLC6A19, SLC6A4, SLC6A8, SLC7A6OS, SLC7A7, SLC9A6, SLC9A7, SLF2, SLITRK1, SLITRK2, SMAD4, SMARCA2, SMARCA4,
SMARCB1, SMARCC2, SMARCD1, SMARCE1, SMC1A, SMC3, SMC5, SMG8, SMPD1, SNCA, SNORD115-1, SNORD116-1, SNRPN, SORL1, SOX11, SOX2, SOX3, SOX4, SOX5, SOX6, SPAST, SPATA7, SPEN, SPG7, SPOP,
SPOUT1, SPR, SPRED1, SPTAN1, SPTBN1, SQSTM1, SRCAP, SRPX2, SRRM2, STAG2, STAT3, STAT5B, STEEP1, STIL, STS, STT3A, STX1A, STX1B, STXBP1, SUCLG1, SUGCT, SUPT16H, SVBP, SYN1, SYNGAP1,
SYNJ1, SYT1, SZT2, TACO1, TAF1, TAF4, TAF6, TANC2, TAOK1, TARDBP, TAS2R16, TBC1D23, TBC1D24, TBC1D2B, TBCB, TBCD, TBK1, TBL1X, TBL1XR1, TBL2, TBP, TBR1, TBX1, TBX2, TCEAL1,
TCF20, TCF4, TDO2, TELO2, TET3, TFE3, TGFBR2, TGIF1, THOC2, THRB, TIAM1, TICAM1, TIMM50, TIMM8A, TKT, TLK2, TLR3, TM2D3, TMCO1, TMEM106B, TMEM147, TMEM222, TMEM231, TMEM240, TMEM270,
TMEM67, TNFSF4, TNIK, TNPO2, TNRC6B, TOMM40, TOR1A, TPH2, TPR, TRA2B, TRAF3, TRAK1, TRANK1, TRAPPC10, TRAPPC14, TRAPPC6B, TRAPPC9, TREM2, TREX1, TRIM8, TRIO, TRIP12, TRRAP, TSC1, TSC2,
TSHB, TSHR, TTC19, TTC5, TTI1, TTI2, TUBA1A, TUBB2B, TUBB3, TUBB4B, TUBG1, TULP1, TYROBP, UBA5, UBAP2L, UBE2A, UBE3A, UBE3C, UBE4A, UBE4B, UBR5, UBTF, UCHL1, UCP2, UFD1,
UFSP2, UGGT1, UNC13A, UNC93B1, UPF3B, UQCC2, UROC1, USP45, USP7, USP8, USP9X, VAMP2, VANGL1, VARS1, VCP, VPS13A, VPS13C, VPS16, VPS35, VPS37D, WAC, WARS2, WASF1, WASHC4, WBP11,
WBP4, WDR26, WDR4, WDR45, WDR62, WDR83OS, WFS1, WSB2, XK, XPO1, YME1L1, YWHAG, YWHAZ, YY1, ZBTB16, ZBTB18, ZBTB20, ZDHHC9, ZEB2, ZFX, ZIC2, ZMIZ1, ZMYM2, ZMYM3, ZMYND11,
ZNF292, ZNF365, ZNF526, ZNF699, ZSCAN10, ZSWIM6
